Organism: Homo sapiens
Source: miEAA, miRTarBase mature

microRNAs (13):
- hsa-miR-6838-5p
- hsa-miR-922
- hsa-miR-16-5p
- hsa-miR-4692
- hsa-miR-424-5p
- hsa-miR-195-5p
- hsa-miR-15a-5p
- hsa-miR-6886-5p
- hsa-miR-15b-5p
- hsa-miR-506-5p
- hsa-miR-4514
- hsa-miR-497-5p
- hsa-miR-4756-3p

microRNA set: PDCD1
